Organism: Rattus norvegicus
Source: Gene Ontology annotations
Aspect: biological process
Evidence codes: IEA electronic annotation; ISO sequence orthology

Genes annotated directly (1):
- Ap4b1 (adaptor related protein complex 4 subunit beta 1): involved in, IEA; ISO

GO term: protein localization to somatodendritic compartment
A process in which a protein is transported to or maintained in a location within the somatodendritic compartment.
Identifier: GO:0061938
Synonyms: somatodendritic protein localization
Parent terms: is a intracellular protein localization
